# hemophagocytosis

Organism: Homo sapiens
Source: Harmonizome dataset HPO Gene-Disease Associations
Set type: phenotype
Association: gene-phenotype associations by mapping disease genes to disease phenotypes
Measurement: association by data aggregation

Phagocytosis by macrophages of erythrocytes, leukocytes, platelets, and their precursors in bone marrow and other tissues. (Human Phenotype Ontology, HP_0012156)

Genes (7):
CD27, PRF1, SLC7A7, STX11, STXBP2, UNC13D, XIAP

Link: http://compbio.charite.de/hpoweb/showterm?id=HP:0012156
